# negative regulation of response to cytokine stimulus

Organism: Gallus gallus
Source: Gene Ontology annotations
Aspect: biological process
Evidence codes: IBA biological aspect of ancestor; IEA electronic annotation

Any process that decreases the rate, frequency, or extent of a response to cytokine stimulus.

Genes annotated directly (4):
- AES (amino-terminal enhancer of split): involved in, IEA
- SH2B3 (SH2B adaptor protein 3): involved in, IBA; IEA
- A0A8V0YHD2: involved in, IEA
- APOA1 (apolipoprotein AI): involved in, IEA

Further genes annotated to more specific terms (33):
- A0A8V0ZF08
- A0A8V0ZUP5
- ADIPOQ (adiponectin, C1Q and collagen domain containing)
- BIRC8 (baculoviral IAP repeat containing 8)
- CACTIN (cactin, spliceosome C complex subunit)
- CCDC3 (coiled-coil domain containing 3)
- CNOT7 (CCR4-NOT transcription complex subunit 7)
- EIF4E2 (eukaryotic translation initiation factor 4E family member 2)
- GAS6 (growth arrest specific 6)
- GIGYF2 (GRB10 interacting GYF protein 2)
- GPR182 (G protein-coupled receptor 182)
- METTL3 (methyltransferase like 3)
- MUL1 (mitochondrial E3 ubiquitin protein ligase 1)
- NLRC5 (NLR family CARD domain containing 5)
- OTOP1 (otopetrin 1)
- OTUD4 (OTU deubiquitinase 4)
- PTPN2 (protein tyrosine phosphatase non-receptor type 2)
- PTPRC (protein tyrosine phosphatase, receptor type C)
- RFFL (ring finger and FYVE like domain containing E3 ubiquitin protein ligase)
- ROBO1 (roundabout guidance receptor 1)
- SAMHD1 (SAM and HD domain containing deoxynucleoside triphosphate triphosphohydrolase 1)
- SIGIRR (single Ig and TIR domain containing)
- SLIT2 (slit guidance ligand 2)
- SLIT3 (slit guidance ligand 3)
- SORL1 (sortilin related receptor 1)
- STAP1 (signal transducing adaptor family member 1)
- STAT2 (signal transducer and activator of transcription 2)
- TAX1BP1 (Tax1 binding protein 1)
- TRAIP (TRAF interacting protein)
- TTLL12 (tubulin tyrosine ligase like 12)
- USP25 (ubiquitin specific peptidase 25)
- YTHDF2 (YTH domain family, member 2)
- YTHDF3 (YTH N6-methyladenosine RNA binding protein 3)

Identifier: GO:0060761
Parent terms: is a negative regulation of response to stimulus; is a regulation of response to cytokine stimulus
Regulates: negatively regulates response to cytokine
Child terms with annotated genes: negative regulation of cytokine-mediated signaling pathway (35); negative regulation of response to type II interferon (4)
